uterine muscle(WBbt:0005342)
Caenorhabditis elegans, WormEnrichr library Anatomic Associations WormBase 2018

Set type: genes associated with an anatomical structure

Genes (62):
- aakb-1 (5'-AMP-activated protein kinase subunit beta-1)
- aakg-4 (CBS domain-containing protein)
- anmt-1 (Nicotinamide N-methyltransferase)
- ari-1.1 (E3 ubiquitin-protein ligase ari-1.1)
- bir-1 (Chromosomal passenger complex protein bir-1)
- C41D11.3 (Cysteine/serine-rich nuclear protein N-terminal domain-containing protein)
- cdh-4 (Cadherin-4)
- ceh-24 (Homeobox protein ceh-24)
- ctn-1 (Alpha-catulin)
- cwn-1 (Protein Wnt-1)
- dig-1 (Mesocentin)
- dre-1 (F-box domain-containing protein;F-box protein dre-1)
- egl-36 (Potassium voltage-gated channel protein egl-36)
- egl-5 (Homeobox protein egl-5)
- emb-9 (Collagen alpha-1(IV) chain)
- F41C3.2 (MFS domain-containing protein)
- gap-2 (Ras GTPase-activating protein gap-2)
- gap-3 (Ras-GAP domain-containing protein;SH2 domain-containing protein)
- gei-8 (Nuclear receptor corepressor 1)
- goa-1 (Guanine nucleotide-binding protein G(o) subunit alpha)
- gsa-1 (Guanine nucleotide-binding protein G(s) subunit alpha)
- hlh-2 (Helix-loop-helix protein hlh-2)
- inx-14 (Innexin-14)
- inx-3 (Innexin-3)
- inx-8 (Innexin-8)
- islo-1 (Interactor with SLO-1)
- K12H6.12 (C2H2-type domain-containing protein)
- kal-1 (WAP-type 'four-disulfide core)
- kcc-2 (K+/Cl-Cotransporter)
- kin-32 (Inactive tyrosine-protein kinase kin-32)
- let-2 (Collagen alpha-2(IV) chain)
- lsm-6 (U6 snRNA-associated Sm-like protein LSm6)
- mls-1 (T-box transcription factor mls-1)
- nhr-40 (Nuclear hormone receptor family member nhr-40)
- nra-4 (Nicotinic receptor-associated protein 4)
- numr-1 (PB1 domain-containing protein)
- numr-2 (PB1 domain-containing protein)
- pat-3 (Integrin beta pat-3)
- pat-4 (Integrin-linked protein kinase homolog pat-4)
- pat-6 (Paralyzed arrest at two-fold protein 6)
- ppk-1 (PIPK domain-containing protein)
- pxn-1 (Peroxidasin homolog pxn-1)
- rgs-2 (RGS domain-containing protein;Regulator of G-protein signaling rgs-2)
- rsbp-1 (Abi_C domain-containing protein)
- sca-1 (Calcium-transporting ATPase)
- skp-1 (mammalian SKIP (Ski interacting protein) homolog)
- smp-1 (Sema domain-containing protein;Semaphorin-1A)
- snf-11 (Transporter)
- T10B11.6 (Transmembrane protein 53)
- tyr-2 (ShKT domain-containing protein)
- uig-1 (PH domain-containing protein;Protein vav)
- unc-103 (Cyclic nucleotide-binding domain-containing protein;Potassium voltage-gated channel unc-103)
- unc-112 (Protein unc-112)
- unc-120 (Serum response factor homolog)
- unc-45 (UNC-45/Cro1/She4 central domain-containing protein)
- unc-53 (Adapter protein unc-53;Calponin-homology (CH) domain-containing protein)
- unc-62 (Homeobox protein unc-62)
- unc-68 (Ryanodine receptor)
- unc-87 (Protein unc-87)
- unc-9 (Innexin;Innexin unc-9)
- unc-94 (Tropomodulin)
- yop-1 (Receptor expression-enhancing protein)
